Organism: Homo sapiens
Source: ChIP-Atlas target genes
Method: ChIP-seq peaks within 1 kb of the transcription start site, averaged over public experiments; at most 1,000 genes are listed

Genes ranked by mean peak score (1000):
H3C15 H3C14 H4C11 H3C13 H2BC18 H2BC26 H2AC25 H1-4 H4C12 H2BC5 H4C15 H4C14 H1-2 H3C2 H2BC21 H2AC20 H3C10 H2AC21 H2BC11 H2AC11 EEF1A1 H3C4 IER3 FBXW4 H3C7
PANK1 H2BC15 H2AC15 LEMD2 CALM2 C1orf159 TMSB10 H4C5 SFN PAN3 DDIT4 H2AX H4C9 FLOT1 HTT H4C1 H3C1 RPL22 MRPL28 WDR43 H1-3 WAPL ATXN2L TM9SF3 UBE2J2
H4C3 PTP4A1 PRDM5 YRDC C1orf122 RDH14 OGA H2BC17 H2AC17 WDR4 LEMD3 EXOSC10 TLE4 STK40 H2BC12 H2AC12 NUTM2E RHOB PABPC1 AP3D1 HNRNPM ZCCHC3 ZNF362 GALE TIAL1
ERRFI1 IREB2 PWWP2A NUP62 IL4I1 ATF5 TARDBP SPG11 TMEM87B RCC2 PDXDC1 GADD45B KHDRBS1 RNF34 REEP4 AMD1 RNPEP LOC100289561 EIF4E FANK1 DNAJC11 ETAA1 HSCB CHEK2 PALD1
LRRC47 SFPQ ICMT YTHDF1 H2AC19 H2AC18 WASF2 HEXIM1 ZNF367 PAXBP1 PABPC4 RC3H2 NABP1 AJUBA KDSR JUNB ADCK2 ABRAXAS2 ACTB WSB1 TNKS2 PPA1 NFYB RCN1 PARD3B
GAPDH ANP32E BRPF3 TNKS PINK1 HNRNPU CLTA RRP7A POR FEM1A MICOS10-NBL1 MICOS10 HPS1 AMMECR1L UHRF2 FAM120C POMT2 GSTZ1 FH RNF220 PDCD6 EIF3A DUSP16 TSC22D1 CCAR1
POM121 SETD7 CDK8 CDK17 ATL2 PEX6 BTG1 ATMIN PSKH1 ATXN1 SFT2D3 DYRK1A ZC3H12C RPAIN NUP88 MAP3K2 SSU72 ZC3H6 TUBA1C EPCAM HSPA4 ADO SF1 LRCH1 FABP5
SOCS1 INTS6 RPL11 RABL6 LOC100287896 LIPT2 BOD1 MRPS18B PLCB4 IVNS1ABP RRAS2 RAB43 TOP2B MTX2 RBM17 EIF3B RIC8A BET1L ZFYVE27 RBM15B METTL8 DCAF17 RIOX1 SCMH1 ROCK2
PGS1 KIAA0232 ATP1B3 TAX1BP1 PAM16 CLDN4 RNF213 PPP1R26 C19orf48P TAF5 STRN3 SLF2 H3-3B DUS1L CLSPN AP4S1 XPNPEP1 NF2 NACC1 LHX4 GRK5 FBXO9 STRN4 PSMD11 PPM1B
MT1E FKRP SLC71A2 ATAD3A NDUFA6 ID1 HIPK3 SRBD1 LMNB1 FBXO34 NCOA2 TRAPPC14 GHITM EIF4G3 EHBP1 RDH11 HPS6 CRLS1 SPTSSB USP24 UBE2R2 SPRED2 RMI2 EIF5A DLG5
ASF1A SLC1A5 MTFR1L ZBTB2 PLK2 JMJD1C INPPL1 CCNJ TINAGL1 TCERG1 MTFMT MCMBP LRP8 PET117 PDCD7 NR2C2 N4BP2 LRPPRC KAT14 CAPNS1 ZNF746 YLPM1 NT5C MAN1A2 IPPK
UBTD1 REEP3 MMS19 HSF1 COP1 BOP1 BLTP3A SMURF1 RPN1 PSMD3 SIRT4 RNF10 PFN2 MYO5C MTA3 LONRF1 H6PD TIMCC AGFG1 SEPHS2 GLG1 CDC42BPB AHDC1 UBE2G1 EIF1
BIRC6 AZIN1 AMPD3 WHAMM UBXN4 PPP3R1 NUDT19 UBE2Z SCAF8 KCNAB2 EPS15 E2F3 SAP130 PPRC1 OARD1 NFYA GPR137 EDEM1 BRD7 BAD ZNF398 TRIM4 RUVBL1 HSPA1L HSPA1A
EEFSEC SPCS3 EID2 CTDSPL CLDN7 C10orf95 YAP1 TMX4 SARAF RCC1 PTOV1 MTIF3 MAML1 FADD DDI2 GTF2I GMPS FBXL17 AGO2 UCKL1 PTPN23 FYN BCL2L13 MFHAS1 GADD45G
CCDC85B ZFP41 DUSP28 ANKMY1 POGLUT3 LOC100421372 HSPA14 CDNF SLC25A38 SETD6 SET INO80D GABPB1 WASL TXNDC5 NUP54 NFU1 HINT2 SP3 KAT7 ITPRIPL2 ATE1 ZNF487 UBE2V2 TGFA
SHB NPEPPS NDST2 NBL1 H4C4 ATP6V0E2 ZFP91 ST7 PCGF6 PAIP1 MEPCE LPXN CRPPA STRIP1 LSM14A TRIB3 MCPH1 LACC1 FAM86B2 CCDC122 AHCY SLC35E2B ODF2 LYSMD2 GMEB1
SELENOW MT2A MAPKAPK5 KMT5A CSNK1G2 ADNP2 SLX1B SLX1A SKI SCAF4 KIF1B GSPT1 BOLA2B BOLA2-SMG1P6 BOLA2 VAPA UNC119B SLC39A10 PIGM KIAA2013 CFAP418 UQCRFS1 PTBP3 DGKH ATP13A1
ZNF518A SYNCRIP SCRN1 ALDH18A1 TMEM260 LTBP1 KLHL36 CSRNP2 COPRS AVEN TLE5 SORT1 SNTB1 PDP1 FEZ2 ZNF3 TIMM13 SLC25A13 PGK1 NUDC MAN1B1 ATOX1 TMEM116 SPPL3 SLC35E2A
SIRT3 PSMD13 NBPF1 HECTD2 FBXO11 ERP29 CUL5 TUBB4B TASOR SLC25A6 SIN3A POLR2J MACROH2A1 YIPF4 TRERF1 SRCAP SMIM10L1 RAB1B PRH1-TAS2R14 PPIA LOC730183 HLA-E DENND10 CRIM1 KICS2
ATG4D HSPB1 AKIRIN1 SPG7 RSRP1 EPDR1 CDK2AP1 ZNF800 UBE2L3 TAOK1 SMAD1 PPP6R3 LIG3 UHMK1 SPR PCNX2 MFSD6 CYC1 CCDC71 AK2 ACAP2 ZNF598 TMEM9B TMBIM6 SIMC1
RASA2 RAB11B PKD2 PHF3 MRPS35 GTF2A1 GRK2 ZCCHC7 VAMP3 UTP18 RNF13 NT5M MBTD1 FBXO42 EMSY EIF2S2 DIP2B CREM CLSTN1 UBE3A TALDO1 SGF29 PRNP MSANTD2 IL17RB
HOMER1 H2BC12L FGFBP3 CPT2 CHDH C6orf62 XPO6 TUBGCP5 SOX4 RFX1 PTMS OGFR MND1 GTPBP1 ZBTB4 UBE3C RDX POLR2A PGAM1 PFKL KLF6 DCAF10 DAZAP2 ZNF143 TPD52L2
RNF19B PTCH1 OTUD3 LUC7L2 IDNK DENND4B DENND2B D2HGDH BLOC1S4 ZBTB8A USP19 UBE2N RB1CC1 POLR3D PI4K2A NOL11 C14orf119 ACIN1 TRAPPC8 AFG2B SIRT1 POC1A PHLDA2 MROH1 GATM
FAM86B1 EIF4H DR1 CCSER1 ARF5 ZNF337 ZBTB14 WDTC1 UBALD1 PKD1 MIER3 MIEF1 ILKAP HIVEP2 CAST ARID1A AFF1 RNF207 POMZP3 SLC71A3P KLF10 ILF3 HNRNPLL HGH1 DNAJC10
CHURC1-FNTB CHURC1 ZBTB39 TRAFD1 TAMM41 RNF169 RGS10 PGM1 KLF7 KDELR2 FUCA2 FOXJ2 FHIP2A BAG3 TBC1D12 STMN1 RSF1 RGPD8 RGPD6 RGPD5 PPP1R9A PIAS4 PDZD8 NMD3 KRT19
CSGALNACT2 CHPF2 AAMDC TIGD6 SBNO2 RER1 PLEKHN1 MORN1 HSBP1 HMGXB3 SUV39H2 SRPK1 PSMC1 GATAD1 CASP3 ZNF263 VPS13D UBC TSPAN10 RND3 NPLOC4 KDELR1 IGF2R GLO1 GADD45A
HAPSTR1 APTX ACOT7 TUBA1B TTC13 SRF SLMAP COLGALT1 CLASP2 ZNG1E BMPR1A TMEM181 STMP1 SLC25A3 SDF4 RUNDC1 RITA1 PTGES3L-AARSD1 PTGES3L PCYT1A NDUFV3 NARF MRPS2 ETF1 DDX54
PIERCE1 B3GALT6 TRAP1 TECPR2 TCOF1 SLC6A9 RUFY3 NSMCE4A NHLRC2 MAFG INKA2 HSPH1 H4C16 DDX20 DCLRE1A CINP TMEM131 SYNGR4 SIN3B RAB23 PCIF1 ORAI1 MFAP3L MCM9 JUND
IL4R FBXL5 F8A3 F8A2 F8A1 DARS1 ZNF652 UBN1 PGLS PARP8 NUDT18 NEK9 MKLN1 GRHL2 GLYR1 CIRBP ZMYND11 XPO7 TBK1 SUGP2 SPEN PLXNB2 NUDT2 MOV10 KIF24
DHPS BRD3 ARMC6 ARFGEF1 ZNF638 SCAND1 RNF114 RAD23B PRRC2C PCOTH OTUD4 MIPEP LTO1 LRP2BP JAGN1 ELAC1 DNAJA2 ATIC ANKRD37 ACBD3 YTHDF2 USP22 TOM1 SMAD5 SFXN1
PPP2R2D PKN1 NFATC2IP MARVELD2 IRF5 EIF4A1 CNIH4 BPNT2 ATR ABRACL XRN2 TEX264 PTPN9 MYO10 IDE HIP1R GALK2 COPS2 ZNG1C AEBP2 TAS1R1 SIPA1L1 SEPTIN8 NOL9 METTL9
MARVELD1 LSM14B HINT1 DCTN2 CUL1 ARHGEF17 ADPRS WNK1 TSPAN14 THOC7 SRSF6 SAMD4A RP9 PPP6R2 PFDN4 MGRN1 LRRC37A3 IRF2BP2 GLCCI1 EPC1 CEP68 ATXN7 VWA8 TMEM51 SYMPK
SLC7A1 PREB POLR2J3 PGAP2 NUP205 ME1 HNRNPA0 GORASP2 FBRS ZC3H13 UBE2B RAB28 PPP4R3A PCM1 NRBF2 KHSRP IFIT5 CDKL3 ZNF195 VPS29 UROS UBE2Q2 UBE2D1 RBBP6 RAD9B
NFAT5 FOXK2 FAM53C CDC25C BCCIP ANKRD13C ACTN1 ZC3H7B WBP4 TOP3B RANGAP1 PUSL1 PRR12 PRMT6 PPP1R8 NAA25 N4BP2L2 MARVELD3 KDF1 KCTD15 HMGCL EXPH5 ELF1 ATXN10 APLP2
ACAP3 VCL UACA TSPYL1 SNX19 SMAD4 SLK SEC24B RNF19A MIB2 FUT4 FAM169A DSE BSDC1 BIK AP1G1 ACTR1B ZFR XPO1 BLTP3B TRIM27 ST20-MTHFS SLC25A24 RNF126 PNRC1
PAIP2 PAGR1 MRPL19 IPMK HDLBP HASPIN GLCE GAN DNAJA1 ZMYND12 PPCS PHLPP2 PFKP NIPAL2 NCOR2 MAP2K4 KMT2A KAT6A FEM1B COX5B CCDC30 ANKRD36B VRK1 USF1 TMPO
AFG2A SAAL1 RARS1 PPP2R3B PLEKHA1 NUDT6 MORF4L1 MAP3K20 ITSN2 HABP4 GGPS1 FDX1 CUEDC2 CSNK2A2 CSNK1D C1QTNF6 ASAP2 ARID4B TMEM243 SULT6B1 PTPN2 PKNOX1 PDIK1L NAA16 MTRF1
MKNK2 KANK1 JADE1 HK2 H2BC4 H2AC6 CEBPZOS ABO VPS54 UBR5 SRRM1 RPL10A PACS2 MED17 CRTAP CNPY2 BRF1 ZBTB11 SLC1A4 RNF103-CHMP3 RMND5A PRDX1 PPP2R5A NCOA6 MAVS
GLS FAM219B COA7 CEBPB CCT5 ATPSCKMT ATF4 ARID1B XPO4 TRIM52 TOP1 TBCA SUN2 RPA2 PRRC2B PPP2CA NFKBIZ MRPL12 DDX21 CSNK2A1 BAZ1A AKT1 ZNRF3 ZNF687 ZNF124
TLNRD1 SLC12A2 PIK3CA PIGF PARG PAQR4 NOTCH2NLA NAE1 MAP3K9 LRRC8D KCTD18 HDAC7 DUT CRIPT ARSB ANKRD13D ZNF451 TNPO1 TMEM259 TEDC1 SEC61G RTN4 RNH1 NPHP3 NASP

Factor: RTF1 (RTF1 homolog, Paf1/RNA polymerase II complex component)
